# PMC10844198__F2

Organism: Homo sapiens
Source: Harmonizome dataset PFOCR Pathway Figure Associations 2024
Set type: pathway
Association: protein-pathway associations extracted from figures in published literature
Measurement: association by literature curation

Putative NFKB signaling pathway data mined from Euprymna scolopes reference transcriptome and genome (Pathway Figure Optical Character Recognition, )

Genes (11):
TRAF4, MYD88, NLRC3, TAB1, TAB3, IRAK4, TRAF7, TRAF2, TRAF3, TRAF6, TBK1

Study: PMC10844198
Link: https://pfocr.wikipathways.org/figures/PMC10844198__F2.html
